Organism: Homo sapiens
Source: miEAA, NPInter mature

microRNAs (8):
hsa-miR-141-3p, hsa-miR-200a-3p, hsa-miR-3120-3p, hsa-miR-340-3p, hsa-miR-545-3p, hsa-miR-548p, hsa-miR-561-3p, hsa-miR-875-3p

microRNA set: SHOX
